microRNA set: KCTD1
Species: Homo sapiens
Database: miEAA, miRTarBase mature

microRNAs (2):
hsa-let-7a-5p, hsa-miR-196a-5p
